GO term: regulation of granulosa cell apoptotic process
Species: Sus scrofa
Database: Gene Ontology annotations
Description: Any process that modulates the frequency, rate or extent of granulosa cell apoptotic process.
Identifier: GO:1904708
Synonyms: regulation of granulosa cell of ovary apoptotic process
Parent terms: is a regulation of epithelial cell apoptotic process
Regulates: regulates granulosa cell apoptotic process
Aspect: biological process
Evidence codes: IEA electronic annotation

Genes annotated directly (1):
- BOK (BCL2 family apoptosis regulator BOK): involved in, IEA
